microRNA set: AAGGUGC
Species: Gallus gallus
Database: miEAA, miRBase Seed family mature

microRNAs (2):
gga-miR-18a-5p, gga-miR-18b-5p
